Factor: CEBPA (CCAAT enhancer binding protein alpha)
Species: Homo sapiens
Database: ChIP-Atlas target genes
Method: ChIP-seq peaks within 1 kb of the transcription start site, averaged over public experiments; at most 1,000 genes are listed

Genes ranked by mean peak score (1000):
LZTFL1, RNF149, MPG, DBI, C2orf76, TMEM9, TANK, GPR153, GZF1, EID1, SNX27, ABHD16A, NDRG1, COTL1, RSU1, PDAP1, BUD31, RFFL, NFX1, NFE2L2, ERI1, PTPN12, NFKBIA, MIDEAS, TRIB1,
ABCG1, NDUFS4, APBB1IP, HIPK3, GMCL1, TPT1, SMARCA2, ATP5MC2, ETF1, RGS18, ESCO1, ABLIM2, HNRNPF, FAM111A, UBE2F, ATF3, EIF4A1, ARHGAP24, IL6R, PUSL1, ACAP3, EEF1AKMT1, RAD23B, ZBTB44, GBE1,
RRBP1, SLC40A1, ATP5IF1, SOAT1, TRPM2, PEX16, CHAC1, CAMP, ABT1, USP3, MRPS15, CLDN12, MBD4, IFT122, NGLY1, KNL1, MBNL1, DLX4, PRPF38A, ORC1, HAL, HDAC11, SLPI, MLLT11, CDC42SE1,
NUP35, RPL24, CUEDC1, ADAR, NISCH, EEF1AKMT4-ECE2, EEF1AKMT4, ALG3, ALPK1, HNRNPH1, ZCWPW2, CCNG2, AZI2, IRF2, FLOT1, FBXO32, ANKRD13D, SPRY4, DRAM1, TIMM44, NADK, XRN2, PRKACA, CDC7, CCL3,
ISG20, MS4A3, LTBR, TREM1, COX20, CNIH4, ABCF2, CCNL1, PCF11, PRRG4, ZNF221, IL1RAP, STK40, BMF, PDGFRA, KLHL12, XRCC5, CARD9, SCLT1, C4orf33, FNBP4, SMIM14, IL1RN, ZNF766, ELOVL3,
ETFDH, C4orf46, MTHFD1L, CCL3L3, CCL3L1, CUL2, MATCAP2, ANLN, PNN, LILRA2, EFR3A, NDUFA12, POC1A, H3C15, H3C14, CDCP2, DLX1, ALOX5AP, ZCCHC3, TCN1, RPRD2, TMBIM4, CFAP418, PAFAH2, PSMA1,
SERPINB8, SH2B2, COQ10B, MRC2, ARNT, CLGN, RDH11, DDRGK1, PTX3, CISD1, RPL13A, RPS6KA1, SLC17A5, HSD17B11, S100A12, CHCHD5, CYP19A1, CSTA, PHF3, LAX1, OR4Q2, HDAC5, CAMK2G, CHMP2A, RBM45,
PYCR1, SLF2, TRAPPC5, SUGP2, ARMC6, FFAR2, ASNSD1, ASDURF, CLPB, RNASE2, TNFRSF1A, P2RY8, PEAK1, HMG20A, ATP2B4, RASGRP2, SLC9B1, STAU1, KLHL24, FGR, STAT6, MIB1, DDIT3, IPMK, GREB1,
MAD2L1BP, GFOD1, H2BC13, MCTP1, CEP70, UBB, LIN37, MYPOP, UBE2D3, SUMF2, TIMM13, CXCL2, STAT1, ELP3, PDSS1, NDUFS7, BDP1, TM2D2, ADAM9, SETD3, CCNK, E2F2, NCOA7, E4F1, DDX27,
TNFSF13B, EIF1, VNN3P, SMAP2, ATG7, ZC3H12C, TRIM2, PFN1, DHCR7, CSTF1, AURKA, GTPBP2, GOT1, DTNA, S100A9, MTRNR2L8, RABEPK, IARS1, TRIB3, SEPHS2, TARBP2, G3BP1, MAP3K12, SMG8, ZAR1L,
BRCA2, LAIR1, MTRNR2L2, PLEKHH3, TIGD2, GARS1, TXNDC9, PGAP2, C3orf86P, PARVG, MTO1, C1RL, SLC35A5, ATG3, SFTPD, PARD6A, ACD, DOK3, FADS2, NR3C1, MDP1, SLC7A11, SYNGR1, ASCL2, LOC643802,
H2AC13, HSPA9, TPD52L2, RSL24D1, NARS1, RAB11FIP1, TRIM14, LRMDA, PCBP1, TBL1X, DCUN1D5, APRG1, DEFB1, POLQ, RAB37, RALGDS, ARID3A, CHD1, PRRC2B, FADS1, CASS4, C11orf42, TAL1, SLTM, SEPTIN2,
HDLBP, SLC38A1, ADRM1, TRIM7, WHR1, DXO, ARHGAP45, ARMC12, HERPUD2, SIGLEC1, MRPS30, MFSD2A, TMEM268, EIF2S3, MNT, SDHAF3, PLEKHG2, RTN4, STRIP1, SNX12, FAM227B, DTWD1, EXOC6, SGK1, CEP63,
ANAPC13, BEST1, HERPUD1, LRIF1, COQ5, ASGR2, TMEM222, BRD4, TRAF3IP3, CTSC, ADPGK, GON4L, SLC25A28, LAPTM5, DAGLB, SYT11, ZBED3, ELF1, NTMT1, PTGS2, PER1, TXNDC11, OSM, DMAC2, ARHGEF18,
RAB20, BRCA1, CSPP1, ULBP1, SDHAF1, MAP3K8, RAB7A, TMEM154, ZNF547, TRAPPC2B, PPIF, NRDC, DNAJC28, PRR13, CIROZ, RSRP1, RC3H2, IDH1, BLVRB, WASHC5, NSMCE2, MEIS1, COX18, PLEK, TOMM5,
PRPF3, BTF3L4, STEAP4, PPARGC1A, TXNDC12, PRCP, DDIAS, LONRF3, FRAT1, APOLD1, IRF2BP1, MAFG, IKZF1, SENP7, P4HB, MED28, CAPS2, SCOC, DHRS3, PDLIM7, NPEPL1, CASP4, PCNX4, PHIP, PSMB4,
CAST, EVPLL, AATF, CYP24A1, GHITM, SPATS1, NAB2, RPL23, DHRS9, CIPC, TRMT112, HMBS, CBX4, RPS3A, RAB33B, FAM219B, LYRM1, DCUN1D3, LIMS1, FDXR, UGP2, SREK1, ZNHIT2, MGST1, TRPM7,
TTC39C, POLI, TGIF1, RAP1A, CFAP276, BCL6, RAB44, RNF7, RPL26, MVB12A, BST2, SENP8, MYO9A, IFNGR2, ODF2, FBXO48, APLF, WDR74, MC3R, ZNF888, FXYD2, DYNC2H1, NFKBIZ, CPM, ZNF641,
SASH1, MILR1, CARS1, NOL11, GGNBP2, PHLDB1, PMM1, HEATR5B, GPATCH11, PIK3CB, TREML2, PPP3CA, UBR4, PLTP, NCEH1, CATSPERZ, PPP6R1, LIG4, ABHD13, SLC16A3, TM6SF1, MED30, SNX21, RBM7, C11orf71,
COQ7, YARS1, S100PBP, GPAT3, JUNB, TNFAIP6, ETV6, CD163, SEC16A, C9orf163, NFIL3, UBE2I, SLC35D1, BSN, TMEM267, HNRNPA3, ARL15, APOC2, UBAP1, CNOT12, PREPL, CAMKMT, VPS45, RNF19A, SEC62,
SPOCK2, WASF1, CDC40, MYO1F, CALCOCO2, IMPDH2, RFX2, RUVBL2, SARS1, HCAR2, ZBTB7A, PLRG1, METTL14, CCDC9, CEP162, DHPS, TSFM, GYS1, PDE4B, ENGASE, FGFRL1, NOL3, SFR1, DDX42, CCDC47,
ZNF548, MRPL54, APBA3, FFAR3, CNTRL, ANKRD42, DNM2, EIF2S2, ACOX3, RMDN2, MDM4, TRMT44, VGLL4, VILL, LAMP1, RHOQ, ATP6V1E2, ACSL1, IL3RA, S100A8, PARP8, THRA, NLRP12, SIGLEC16, PIWIL2,
LCMT1, LUZP1, C18orf32, ADAP1, PYCR2, OTUD5, TCF3, TMEM205, CCDC159, FTL, NUDT7, ANP32B, WDPCP, MDH1, RPAP1, ITGAL, MIER1, TMED5, CHPT1, KCNE1, HMOX1, CCDC18, PEX3, ADAT2, GRB10,
GPR137, HPGDS, KRT23, CSDE1, TMCO6, TNFSF4, RNF114, PGM1, ARID5A, RPL34, HMGN4, RHOT1, PNP, JADE1, MLH1, EPM2AIP1, SIAH2, SACK1A, EBPL, CXADR, CD68, PHPT1, FGD3, TARS1, YBX3,
NSFL1C, TNFSF14, CEBPG, TMEM138, PPARD, PANK1, ASCC3, ATP2C1, PPP1R15B, PRDX6, SLC45A4, MIA2, CRPPA, MCC, SLC7A1, RNASE3, HAUS4, CLIC4, SNRPN, SLC35A1, SGPP1, KDM3A, MRPL55, CCND3, RCBTB2,
GPR146, IL23A, SIRPB2, USP36, ALG10, ATXN1L, ITPR3, WBP4, H4C15, H4C14, COMMD9, LUC7L2, FMC1-LUC7L2, BHLHE40, LMO4, DCTN6, MARK2, PRDX5, CFLAR, MEF2C, HSD17B7, TBCCD1, TRPM6, MRPS24, INHBE,
ZNF14, AKTIP, PCBP2, DKC1, FMC1, TFEC, ACOX2, POLD3, LSM14A, IL33, KMO, C4BPA, ARAP3, DNAJB11, HGSNAT, PNOC, RHPN1, LYPLA1, RIN2, TRAPPC6A, BLOC1S3, CEP20, C1GALT1, H2BC21, H2AC20,
MORF4L2, H2AC21, GET4, SLC8A1, GPR84, UBQLN1, ZNF706, TMEM102, TRUB1, PDS5A, MMP2, HBP1, IL1B, MIS18BP1, PIP4P1, CSF2RA, SIAH1, PDCD4, STMP1, PGC, DHRS12, ZFAND3, FIGNL2, PGK1, C19orf48P,
NFKBIL1, ATP6V1G2, SKIC8, SKA1, FGD4, SIRPB1, CRYAB, CD1D, SLC35F3, TFCP2, XBP1, DUSP23, NR1D2, NKIRAS1, PLD1, FBXL13, ARMC10, PALMD, DDIT4, FYN, IQCB1, EAF2, ENPP3, BPI, SUMO2,
GSDMC, WDR7, CCR2, GNB4, CSF3R, SEC11A, KEAP1, ARIH2, BLTP3A, MOGS, POLE3, C9orf43, MOSPD2, FANCB, RNF44, SP2, HES4, PPIG, ADGRG3, FFAR4, XPOT, CFD, SGTA, CYSTM1, RABGEF1,
GRAMD2B, RAPGEF1, AGTRAP, TRAPPC11, RWDD4, RXRG, TMEM91, HBS1L, TREM2, CASP1, ST3GAL6, CYB561A3, HSPBP1, IPCEF1, PNPLA8, ZMAT2, SMAD1, H2AZ1, S100A11, RFX8, CCSAP, TRIM56, ASB14, KANSL1L, IFIT1,
TSEN15, NIBAN2, USP43, TOP1, AGXT, TMEM217, TBC1D22B, TTYH2, MAP1LC3B2, CCDC90B, NIFK, LTB4R, HAUS6, CPXM1, UBE2J1, MSL2, RAP1GAP2, ALG13, PSMB5, ARHGAP9, PRTN3, NIT2, MYL6, RNF145, SLC22A16,
MARS1, CELF6, SHH, SETD7, MRPL44, NSUN4, HEXB, KIF18B, SH2B3, RABIF, SLC25A33, OSGIN2, SLC2A9, IGFBP4, HCAR3, CA13, FAM241A, EPB41, MATCAP1, RPL6, NRL, NCR3LG1, CDKL4, NHP2, SPIN1,
OCEL1, YPEL5, ZNF354A, TUT4, NUDT5, EVI2B, PTPN11, PLD3, PHGDH, MFAP4, PRDM10, PRDX4, IFI16, TRMT10B, AVIL, RPIA, TMEM69, GPBP1L1, DCT, SLC1A4, SMARCD2, LARP1, CTTN, MLC1, PTPRG,
RNF41, SLC67A1, FMO4, ASNS, RAB3IP, SLC2A14, STAT3, RNF40, CFAP119, ERLIN2, ABHD1, VPS37A, CNOT7, ISL2, ZC3H11D, TNPO2, C1orf141, MCMBP, SIGLECL1, CNDP2, TTC14, ZNF821, STAR, RRM2B, OSBPL11,
SLFN12L, SLC33A1, RPL21, RPGRIP1, MRPL3, APOBR, OTUD7A, SPOP, MRPL38, VAV3, PTPRE, SGO2, CLCC1, HOOK2, RAC1, TMEM168, HDGF, JDP2, TBC1D13, CRLS1, COQ2, PHB2, LSM12, FNTA, MGAT4A,
PLAUR, PHC3, OIP5, NUSAP1, MT1F, SPATC1L, COPS5, MSANTD4, KIAA0232, NCF2, CPSF6, AFG2B, GATM, NDUFS5, SETD4, SYNPO, FBXL18, MSL1, PPIB, ZBTB10, NAPSA, FPR2, CD55, SESN2, COL21A1,
FCAR, LOC400499, PARD6B, EIF5A2, PATL1, C1orf174, ZNF181, DCAF11, B3GAT3, PRMT3, SPNS3, CDC123, CXCL8, NIPA2, CNKSR3, SECISBP2, INPP5B, TMBIM1, RPS6KB2, FAM110A, SH2D6, H2AZ2, PRMT5, GBA1, RPL31,
ZNF804A, OPN3, CHML, DENND2D, ALDH3B1, MST1, PSAT1, ZNF460, MIF4GD, NUMB, LOC112694756, HACD1, MAP4, CORO7, BUD13, LARS2, FLNB, DDX19B, ZNF429, NECAP1, ALG10B, SHMT2, ATL3, RPS24, OGT,
ACADM, MYDGF, CIDEB, ZMAT1, RUVBL1, PIP4P2, ZMYM4, PNPT1, FUT3, KANSL1, CCL4L2, FAM167A, PCYOX1, ALG8, APOL6, APRT, TMUB2, ABCD3, CHCHD7, ARMC1, FOSB, AP3B2, LST1, SLC25A29, ERCC5
